Gene set: postsynaptic actin cytoskeleton
Species: Homo sapiens
Database: Harmonizome dataset SynGO Synaptic Gene Annotations
Set type: biological term
Association: gene-biological terms associations from curated gene annotations
Measurement: association by literature curation

Genes (21):
MYO9B, ITSN1, ACTB, MYO6, CTTNBP2, FAM107A, ITPKA, KPTN, DBN1, MYO5B, ABI2, ACTN2, SYNE1, ACTG1, MYO5A, ACTN1, PPP1R9A, FILIP1, CTTN, MYH10, ACTN4
